Glycolic acid
Homo sapiens, Harmonizome dataset HMDB Metabolites of Enzymes

A 2-hydroxy monocarboxylic acid that is acetic acid where the methyl group has been hydroxylated. (Chemical Entities of Biological Interest Ontology, CHEBI_17497)

Link: http://www.hmdb.ca/metabolites/HMDB00115
Set type: metabolite
Association: protein-metabolite associations by manual literature curation
Measurement: association by literature curation

Genes (7):
CYP4A11, CYP4A22, G6PD, GRHPR, HAO1, HAO2, PGP
